GO term: I-SMAD binding
Species: Homo sapiens
Database: Gene Ontology annotations
Description: Binding to an inhibitory SMAD signaling protein.
Identifier: GO:0070411
Parent terms: is a SMAD binding
Aspect: molecular function
Evidence codes: IBA biological aspect of ancestor; IEA electronic annotation; IPI physical interaction

Genes annotated directly (12):
- ACVR1B (activin A receptor type 1B): enables, IPI with SMAD7 PMID:16720724
- SMAD6 (SMAD family member 6): enables, IPI with SMAD7 PMID:9256479; IBA; IEA
- SMAD2 (SMAD family member 2): enables, IPI with SMAD6 PMID:9256479; IBA
- TGFB1I1 (transforming growth factor beta 1 induced transcript 1): enables, IPI with SMAD7 PMID:18762808
- CTNNB1 (catenin beta 1): enables, IPI with SMAD7 PMID:18593713
- SMAD4 (SMAD family member 4): enables, IPI with SMAD6 PMID:9256479; IBA
- TGFBR1 (transforming growth factor beta receptor 1): enables, IPI with SMAD7 PMID:11278251
- FKBP1A (FKBP prolyl isomerase 1A): enables, IPI with SMAD7 (part of negative regulation of activin receptor signaling pathway) PMID:16720724
- SMURF1 (SMAD specific E3 ubiquitin protein ligase 1): enables, IPI with SMAD7 PMID:11278251; IPI with SMAD6 PMID:11278251; IPI with SMAD7 (part of negative regulation of transforming growth factor beta receptor signaling pathway) PMID:12151385; IPI with SMAD7 PMID:16720724
- SMAD1 (SMAD family member 1): enables, IPI with SMAD6 PMID:9436979; IBA
- SMAD7 (SMAD family member 7): enables, IPI with SMAD6 PMID:9256479; IBA; IEA
- AXIN1 (axin 1): enables, IPI with SMAD7 PMID:16601693; IPI with SMAD7 PMID:18593713; IBA; IEA

Genes annotated directly: enables, IBA (4):
SMAD5, SMAD9, SMAD3, AXIN2
